Organism: Oryza sativa
Source: Plant Cell Marker DataBase (part 4 of 4)
Tissue: root epidermis

Markers, scrna-seq evidence, continued:
LOC_Os07g38960, LOC_Os04g53850, LOC_Os07g22504, LOC_Os11g04350, LOC_Os01g09010.1, LOC_Os03g06040.1, LOC_Os01g63420, LOC_Os03g47740, LOC_Os01g48960.1, LOC_Os05g06750.1, LOC_Os07g48820, LOC_Os11g05370, LOC_Os07g42370, LOC_Os03g61019, LOC_Os08g23100, LOC_Os02g06650.2, LOC_Os06g04460, LOC_Os06g13180, LOC_Os04g56995, LOC_Os04g56170, LOC_Os02g48900, LOC_Os01g09880, LOC_Os06g36700, LOC_Os02g58440, LOC_Os04g44890,
LOC_Os09g33986.2, LOC_Os02g58380, LOC_Os12g01530, LOC_Os12g10720, LOC_Os03g17870, LOC_Os08g02420, LOC_Os03g50340, LOC_Os11g34360, LOC_Os02g42590, LOC_Os08g42210, LOC_Os04g27850, LOC_Os04g47580, LOC_Os12g06490.1, LOC_Os03g61090, LOC_Os09g27820, LOC_Os01g57040.1, LOC_Os09g38560.2, LOC_Os02g30810, LOC_Os11g26780, LOC_Os02g46830, LOC_Os07g48140, LOC_Os01g34970.1, LOC_Os01g73990, LOC_Os03g49770, LOC_Os03g01420,
LOC_Os01g64650, LOC_Os01g15830, LOC_Os03g53270, LOC_Os01g57650, LOC_Os01g13404, LOC_Os07g43800, LOC_Os02g02380.1, LOC_Os12g17830, LOC_Os12g37590, LOC_Os04g59040, LOC_Os01g46720, LOC_Os06g07140, LOC_Os07g43070, LOC_Os05g14180, LOC_Os08g17680.1, LOC_Os04g37490, LOC_Os02g54890, LOC_Os09g33820, LOC_Os02g01440, LOC_Os12g34440, LOC_Os05g44270, LOC_Os08g13430, LOC_Os10g38030, LOC_Os05g01050, LOC_Os01g64520,
LOC_Os05g51590, LOC_Os02g42550, LOC_Os03g50885, LOC_Os05g41450, LOC_Os10g38090, LOC_Os07g48510, LOC_Os10g41580, LOC_Os03g12630, LOC_Os10g22590, LOC_Os07g39520, LOC_Os05g49420.1, LOC_Os12g07150, LOC_Os02g52410, LOC_Os11g02400, LOC_Os08g06520, LOC_Os02g55140, LOC_Os08g01290, LOC_Os12g13550, LOC_Os02g39970, LOC_Os08g40500.1, LOC_Os06g08140, LOC_Os01g58580.1, LOC_Os06g41770, LOC_Os07g30020, LOC_Os05g04440.2,
LOC_Os08g02400, LOC_Os03g12710, LOC_Os01g57040, LOC_Os10g21418, LOC_Os03g44560, LOC_Os01g05731, LOC_Os08g02410, LOC_Os06g07830, LOC_Os06g09850, LOC_Os01g54190, LOC_Os06g51150.1, LOC_Os01g55770, LOC_Os08g36410, LOC_Os03g02070, LOC_Os05g11780.1, LOC_Os01g55030, LOC_Os03g16030, LOC_Os01g66420, LOC_Os09g32730, LOC_Os07g19060, LOC_Os04g38330, LOC_Os03g14880, LOC_Os04g44420, LOC_Os07g04840, LOC_Os05g48270,
LOC_Os05g47980, LOC_Os06g43900, LOC_Os11g44940, LOC_Os11g45890.1, LOC_Os06g43140, LOC_Os09g10274.2, LOC_Os02g42890, LOC_Os09g33559, LOC_Os09g20820, LOC_Os04g42840, LOC_Os03g61950, LOC_Os05g37700, LOC_Os07g01660, LOC_Os01g66320, LOC_Os11g06390, LOC_Os01g47690, LOC_Os03g43720, LOC_Os05g40420, LOC_Os02g54980, LOC_Os05g26210, LOC_Os01g18070, LOC_Os07g34920, LOC_Os03g12370, LOC_Os03g03410, LOC_Os08g20680,
LOC_Os02g52314, LOC_Os09g20550, LOC_Os06g07820, LOC_Os03g58150, LOC_Os02g16550, LOC_Os01g12830, LOC_Os05g06440.1, LOC_Os05g44810, LOC_Os01g59870, LOC_Os02g22680, LOC_Os06g04300, LOC_Os03g60740, LOC_Os03g18700, LOC_Os09g35730, LOC_Os05g49420, LOC_Os03g63430.1, LOC_Os04g47420, LOC_Os02g52390, LOC_Os02g13530.1, LOC_Os05g32220, LOC_Os02g19140, LOC_Os02g35170, LOC_Os04g12970, LOC_Os12g14059, LOC_Os09g10750,
LOC_Os07g41600, LOC_Os12g25700, LOC_Os01g42190, LOC_Os07g40150, LOC_Os02g33230, LOC_Os10g21396, LOC_Os03g48626, LOC_Os07g34610, LOC_Os05g23320, LOC_Os10g39520, LOC_Os05g25040, LOC_Os08g30790.2, LOC_Os09g39400, LOC_Os02g50404, LOC_Os11g11780, LOC_Os01g61890, LOC_Os05g50970, LOC_Os05g05080, LOC_Os12g02080, LOC_Os07g09450, LOC_Os04g23140, LOC_Os07g31190, LOC_Os01g53450, LOC_Os05g11010, LOC_Os07g37570,
LOC_Os03g16670, LOC_Os02g38410, LOC_Os03g61810, LOC_Os01g14070, LOC_Os02g18410.1, LOC_Os07g09970, LOC_Os04g49970.2, LOC_Os11g09310, LOC_Os10g13700, LOC_Os02g37590.1, LOC_Os06g49740, LOC_Os12g42420, LOC_Os06g24704, LOC_Os03g35340, LOC_Os03g55630, LOC_Os03g52390, LOC_Os01g53294, LOC_Os11g06390.2, LOC_Os05g01090, LOC_Os04g36620, LOC_Os12g18880.1, LOC_Os06g05420, LOC_Os01g73170, LOC_Os02g10760, LOC_Os10g09684.1,
LOC_Os01g18630, LOC_Os09g07510, LOC_Os03g01150, LOC_Os03g11970, LOC_Os04g35570, LOC_Os05g44340, LOC_Os04g50950, LOC_Os05g41080, LOC_Os07g42300, LOC_Os09g17620, LOC_Os01g22249, LOC_Os06g10440, LOC_Os03g13840, LOC_Os02g56560, LOC_Os01g52214, LOC_Os03g61360.1, LOC_Os10g06540, LOC_Os12g31850, LOC_Os03g52150, LOC_Os06g14370, LOC_Os06g51510, LOC_Os09g29690, LOC_Os01g72230, LOC_Os06g08500, LOC_Os04g48790,
LOC_Os03g53310, LOC_Os03g39610, LOC_Os03g19840, LOC_Os01g58022, LOC_Os02g02750, LOC_Os05g43230, LOC_Os11g44310, LOC_Os11g42080.1, LOC_Os06g17020, LOC_Os03g50970, LOC_Os05g51240, LOC_Os04g39380, LOC_Os06g07560, LOC_Os09g30486, LOC_Os05g38250, LOC_Os02g47840, LOC_Os04g02050, LOC_Os03g08250, LOC_Os03g07910, LOC_Os06g05450, LOC_Os01g43070, LOC_Os02g42990, LOC_Os02g51740, LOC_Os07g41280, LOC_Os06g28740,
LOC_Os02g38386, LOC_Os03g49500, LOC_Os03g21030, LOC_Os05g07300, LOC_Os03g48560, LOC_Os08g01530, LOC_Os06g44370, LOC_Os11g04409, LOC_Os05g48160, LOC_Os01g16940, LOC_Os02g34884, LOC_Os09g16510, LOC_Os05g19570.2, LOC_Os08g09320, LOC_Os12g24084, LOC_Os07g14150, LOC_Os08g28190, LOC_Os02g05244, LOC_Os09g19970, LOC_Os12g38270, LOC_Os01g15000, LOC_Os06g35814, LOC_Os03g48830, LOC_Os07g44310, LOC_Os01g45530,
LOC_Os07g27450, LOC_Os03g10930, LOC_Os04g34370, LOC_Os02g07040, LOC_Os01g26970, LOC_Os06g50830, LOC_Os02g39730, LOC_Os02g43010, LOC_Os03g64170, LOC_Os01g01640, LOC_Os11g03240, LOC_Os03g04020, LOC_Os06g06090, LOC_Os01g73570, LOC_Os03g55600, LOC_Os03g15000, LOC_Os10g37660, LOC_Os02g37030, LOC_Os08g43620, LOC_Os11g37700.2, LOC_Os02g15900, LOC_Os06g19620, LOC_Os08g21879, LOC_Os02g04160, LOC_Os04g52100,
LOC_Os10g37690, LOC_Os06g02028, LOC_Os03g56820, LOC_Os05g06630, LOC_Os03g19890, LOC_Os08g35600, LOC_Os01g56420.2, LOC_Os02g35770, LOC_Os02g51470, LOC_Os07g31300, LOC_Os01g37960, LOC_Os03g25140, LOC_Os11g18730, LOC_Os03g18170, LOC_Os03g46330, LOC_Os08g32690, LOC_Os04g01310.1, LOC_Os01g01450, LOC_Os03g18500, LOC_Os11g32280, LOC_Os02g57190.1, LOC_Os10g29530, LOC_Os01g19410, LOC_Os07g39510, LOC_Os08g15650.1,
LOC_Os09g28910, LOC_Os02g40830, LOC_Os03g32170.1, LOC_Os12g37419, LOC_Os04g01240, LOC_Os10g36030, LOC_Os12g43670, LOC_Os08g33630, LOC_Os04g57390, LOC_Os03g43910, LOC_Os02g40840, LOC_Os11g48020, LOC_Os09g07380, LOC_Os03g24520, LOC_Os05g32380, LOC_Os02g41680, LOC_Os03g24580, LOC_Os07g06550, LOC_Os04g34450, LOC_Os11g07950, LOC_Os08g34140, LOC_Os01g59130, LOC_Os03g14530, LOC_Os02g37120, LOC_Os12g07310,
LOC_Os11g10710, LOC_Os10g35060, LOC_Os01g74350, LOC_Os01g70160, LOC_Os04g54230, LOC_Os11g03990, LOC_Os03g48920, LOC_Os08g44480, LOC_Os09g27010, LOC_Os06g45110.1, LOC_Os09g20660, LOC_Os01g14090, LOC_Os01g71050, LOC_Os04g58120, LOC_Os11g13570, LOC_Os01g32964, LOC_Os05g45740, LOC_Os03g58490, LOC_Os04g19684, LOC_Os03g09290, LOC_Os03g43760, LOC_Os01g43540, LOC_Os01g53990, LOC_Os03g28040, LOC_Os10g08550,
LOC_Os10g43050, LOC_Os03g26910, LOC_Os04g50920.1, LOC_Os03g10755, LOC_Os07g05040, LOC_Os12g05000, LOC_Os03g16700, LOC_Os06g02144, LOC_Os01g02290, LOC_Os09g07350, LOC_Os07g35860.1, LOC_Os04g52614, LOC_Os01g09510, LOC_Os01g02200, LOC_Os02g47010, LOC_Os07g45060, LOC_Os07g07610, LOC_Os11g19290, LOC_Os04g37690.1, LOC_Os02g14890.1, LOC_Os08g39480, LOC_Os01g73310.1, LOC_Os03g11250, LOC_Os10g27050, LOC_Os12g39090,
LOC_Os08g07760, LOC_Os02g47760, LOC_Os11g39650, LOC_Os03g45344, LOC_Os06g47834, LOC_Os11g06860, LOC_Os07g36600.1, LOC_Os03g10450, LOC_Os08g21760, LOC_Os04g51610.1, LOC_Os04g51940, LOC_Os01g41010, LOC_Os07g01300, LOC_Os02g49720, LOC_Os03g07130, LOC_Os12g43630, LOC_Os01g42770, LOC_Os12g07710, LOC_Os04g39600.1, LOC_Os09g25810, LOC_Os11g31060, LOC_Os03g42900, LOC_Os10g36350, LOC_Os07g33650, LOC_Os09g32800,
LOC_Os07g37454, LOC_Os04g30880, LOC_Os03g16470, LOC_Os01g03144, LOC_Os10g40070, LOC_Os08g02340.1, LOC_Os04g58240, LOC_Os11g47610, LOC_Os12g42180.1, LOC_Os12g29550, LOC_Os01g21180, LOC_Os02g18380.1, LOC_Os04g33060, LOC_Os04g02354, LOC_Os04g01140, LOC_Os02g55250, LOC_Os08g33350, LOC_Os08g39810, LOC_Os12g41820, LOC_Os10g35690, LOC_Os09g35960, LOC_Os05g05346, LOC_Os08g07960, LOC_Os01g50760, LOC_Os04g01540,
LOC_Os08g29020, LOC_Os03g10060, LOC_Os08g31850.1, LOC_Os04g35200, LOC_Os04g41160, LOC_Os11g06750, LOC_Os07g47530, LOC_Os04g48270, LOC_Os01g42480, LOC_Os03g40260, LOC_Os02g48150, LOC_Os06g05880, LOC_Os04g44430, LOC_Os07g43990, LOC_Os01g16030, LOC_Os05g32720, LOC_Os09g28750, LOC_Os02g42520, LOC_Os07g02210.1, LOC_Os02g13060, LOC_Os01g34390, LOC_Os01g67860, LOC_Os03g19970, LOC_Os04g40874, LOC_Os10g36160,
LOC_Os12g21710, LOC_Os02g47970, LOC_Os03g38790, LOC_Os01g03390, LOC_Os05g25640.1, LOC_Os09g24660, LOC_Os04g11524, LOC_Os07g45194, LOC_Os03g05520.1, LOC_Os09g01000, LOC_Os02g35220, LOC_Os01g67950, LOC_Os04g33110, LOC_Os05g12210, LOC_Os06g04030, LOC_Os09g04720, LOC_Os10g18340, LOC_Os04g55940, LOC_Os04g35290, LOC_Os01g14850, LOC_Os12g33120, LOC_Os12g02250, LOC_Os03g16980.1, LOC_Os03g13220.1, LOC_Os01g37810,
LOC_Os07g27120, LOC_Os04g01300.1, LOC_Os10g42410, LOC_Os01g05840, LOC_Os03g01350, LOC_Os07g44330, LOC_Os01g27590, LOC_Os12g37910, LOC_Os01g27150, LOC_Os02g54060, LOC_Os06g05880.1, LOC_Os04g48380, LOC_Os03g18710, LOC_Os03g11440, LOC_Os05g05290, LOC_Os01g73940, LOC_Os07g42820, LOC_Os04g36058, LOC_Os02g39890, LOC_Os05g29170.1, LOC_Os12g36210, LOC_Os01g23620.1, LOC_Os01g66480, LOC_Os02g52840, LOC_Os04g43060,
LOC_Os02g18550, LOC_Os05g50370.1, LOC_Os05g27100, LOC_Os12g07820, LOC_Os03g51430.1, LOC_Os03g63420, LOC_Os11g16924, LOC_Os02g49160, LOC_Os05g48020, LOC_Os12g03960, LOC_Os03g11460, LOC_Os12g39370, LOC_Os11g24780, LOC_Os01g62040, LOC_Os02g10230, LOC_Os03g06390, LOC_Os03g28080, LOC_Os03g37090, LOC_Os06g09240, LOC_Os12g05380, LOC_Os02g13840, LOC_Os03g01810, LOC_Os03g04600, LOC_Os03g40270.1, LOC_Os02g32760.1,
LOC_Os05g36290, LOC_Os05g32630, LOC_Os04g37430, LOC_Os04g36660, LOC_Os04g47310, LOC_Os08g30730, LOC_Os03g46650, LOC_Os01g68750, LOC_Os05g03140, LOC_Os03g45619, LOC_Os01g24950, LOC_Os12g18880, LOC_Os06g05930.2, LOC_Os01g66960, LOC_Os05g10740, LOC_Os01g65370, LOC_Os01g64630, LOC_Os01g17160, LOC_Os12g13380, LOC_Os01g69250, LOC_Os01g62130, LOC_Os02g48590, LOC_Os03g20500.2, LOC_Os09g34100, LOC_Os09g33986,
LOC_Os09g36450, LOC_Os01g55540, LOC_Os04g47220, LOC_Os02g07240, LOC_Os06g05355, LOC_Os11g02080, LOC_Os11g04390, LOC_Os02g14760.2, LOC_Os12g02420, LOC_Os03g48830.1, LOC_Os05g48030, LOC_Os10g33540, LOC_Os05g50710.2, LOC_Os01g03890, LOC_Os07g43530, LOC_Os06g09679, LOC_Os06g27770, LOC_Os01g52864, LOC_Os02g31030.2, LOC_Os09g27860, LOC_Os04g53540, LOC_Os03g02960, LOC_Os09g31478, LOC_Os09g32240, LOC_Os11g25780,
LOC_Os06g48960.1, LOC_Os03g20380, LOC_Os07g49400, LOC_Os01g22500, LOC_Os06g40720, LOC_Os01g02150, LOC_Os10g38970, LOC_Os07g46380, LOC_Os03g16140, LOC_Os04g20590, LOC_Os03g22830, LOC_Os03g36730, LOC_Os11g32500, LOC_Os04g28870.2, LOC_Os12g42884, LOC_Os05g28750.1, LOC_Os02g01450, LOC_Os07g09330, LOC_Os06g05650, LOC_Os04g55920, LOC_Os12g32970, LOC_Os05g42330, LOC_Os03g05020, LOC_Os01g37110, LOC_Os03g30830,
LOC_Os01g21310, LOC_Os06g10890, LOC_Os11g12270, LOC_Os06g47340.1, LOC_Os12g32630, LOC_Os06g04889, LOC_Os02g47850, LOC_Os07g32710, LOC_Os06g08530, LOC_Os02g49320.1, LOC_Os06g15370, LOC_Os12g28015.1, LOC_Os11g11980, LOC_Os01g55570, LOC_Os01g08560, LOC_Os01g68030, LOC_Os04g39444, LOC_Os09g25070, LOC_Os03g29260, LOC_Os08g01380, LOC_Os06g46450, LOC_Os11g23790, LOC_Os05g46020, LOC_Os12g43750, LOC_Os02g57040,
LOC_Os01g43020, LOC_Os08g42410, LOC_Os05g09724, LOC_Os07g48340, LOC_Os06g39470, LOC_Os09g37000, LOC_Os07g02300, LOC_Os01g56600, LOC_Os05g33200, LOC_Os02g33490, LOC_Os08g05720, LOC_Os03g04210, LOC_Os06g22870, LOC_Os07g46800, LOC_Os06g07100, LOC_Os06g51410, LOC_Os08g37500, LOC_Os09g35690, LOC_Os01g46510, LOC_Os11g41900, LOC_Os08g02060, LOC_Os09g25590, LOC_Os01g37770, LOC_Os04g56400, LOC_Os12g03060,
LOC_Os05g35260, LOC_Os03g01300, LOC_Os09g29490, LOC_Os01g02350, LOC_Os01g49510, LOC_Os03g14730, LOC_Os02g02700, LOC_Os06g47640, LOC_Os08g31940, LOC_Os06g01670, LOC_Os06g50390, LOC_Os12g32190, LOC_Os02g48630.1, LOC_Os10g38950, LOC_Os02g58730, LOC_Os02g21280, LOC_Os11g41890, LOC_Os06g01770, LOC_Os02g46510, LOC_Os05g40820, LOC_Os01g53620, LOC_Os10g41300, LOC_Os04g16866, LOC_Os11g45280, LOC_Os05g46430,
LOC_Os09g20630, LOC_Os07g31130, LOC_Os02g08540, LOC_Os11g26850, LOC_Os05g05560.1, LOC_Os02g13890, LOC_Os03g21210, LOC_Os01g05960, LOC_Os12g42090, LOC_Os08g15040, LOC_Os06g02490.1, LOC_Os07g07000.1, LOC_Os11g47590, LOC_Os05g02310, LOC_Os07g35260, LOC_Os02g01360, LOC_Os02g06700, LOC_Os12g41400, LOC_Os01g12880, LOC_Os05g41640, LOC_Os09g39540, LOC_Os12g10740, LOC_Os05g31140, LOC_Os06g48570, LOC_Os09g32526,
LOC_Os02g42290, LOC_Os02g52314.1, LOC_Os02g42320.1, LOC_Os08g06020, LOC_Os10g34180, LOC_Os09g36710.1, LOC_Os04g57860, LOC_Os02g05744, LOC_Os02g37830, LOC_Os06g06030.1, LOC_Os06g40704, LOC_Os02g51860, LOC_Os03g31510, LOC_Os06g04990, LOC_Os02g53860.1, LOC_Os05g19600.2, LOC_Os03g59040, LOC_Os09g15500, LOC_Os07g43460, LOC_Os07g46852, LOC_Os11g43320, LOC_Os01g11240, LOC_Os08g18044, LOC_Os09g33670, LOC_Os06g17450,
LOC_Os01g53910, LOC_Os05g39350, LOC_Os05g23620, LOC_Os05g48630, LOC_Os06g38430, LOC_Os03g47260, LOC_Os02g07910, LOC_Os03g45850, LOC_Os10g41960, LOC_Os10g07450, LOC_Os12g17880, LOC_Os02g56280, LOC_Os12g02320, LOC_Os11g26190, LOC_Os09g25720, LOC_Os07g41710, LOC_Os06g05130, LOC_Os07g09150, LOC_Os02g16680, LOC_Os10g42860, LOC_Os06g50154, LOC_Os01g07240, LOC_Os05g29170, LOC_Os08g08090.1, LOC_Os10g11860,
LOC_Os09g37020, LOC_Os05g38720, LOC_Os05g41000, LOC_Os03g29980, LOC_Os09g36040, LOC_Os09g30300, LOC_Os12g12880, LOC_Os03g16040, LOC_Os04g08740, LOC_Os01g44210, LOC_Os03g55830, LOC_Os02g57150, LOC_Os07g08070, LOC_Os07g01214, LOC_Os04g39610.1, LOC_Os04g59420, LOC_Os02g50570, LOC_Os05g33100, LOC_Os08g15204, LOC_Os08g04240, LOC_Os03g47800, LOC_Os01g14580, LOC_Os10g13800, LOC_Os06g03514, LOC_Os05g41130,
LOC_Os05g33270, LOC_Os04g32480, LOC_Os02g39910, LOC_Os05g48960, LOC_Os05g23720, LOC_Os10g21310, LOC_Os03g24184, LOC_Os06g13870, LOC_Os06g49880, LOC_Os10g11110, LOC_Os04g16732, LOC_Os02g53110, LOC_Os07g11060.1, LOC_Os03g13380, LOC_Os02g48080, LOC_Os12g32950.1, LOC_Os06g24730, LOC_Os04g56520, LOC_Os05g09400, LOC_Os02g05360, LOC_Os03g11310, LOC_Os04g17064, LOC_Os09g32800.1, LOC_Os04g34600, LOC_Os03g63860.1,
LOC_Os12g05430, LOC_Os03g57420, LOC_Os03g13970, LOC_Os08g09010, LOC_Os03g04370, LOC_Os06g15620, LOC_Os01g15260, LOC_Os05g44100, LOC_Os02g13100, LOC_Os05g07860, LOC_Os02g09740, LOC_Os10g43040, LOC_Os04g32310, LOC_Os11g42000, LOC_Os09g13630, LOC_Os05g09580, LOC_Os01g46570.1, LOC_Os03g63380, LOC_Os05g10930, LOC_Os08g39490, LOC_Os05g04630, LOC_Os10g37500, LOC_Os03g36650, LOC_Os11g37730, LOC_Os09g36270,
LOC_Os03g20120, LOC_Os06g27560, LOC_Os04g40700, LOC_Os02g07010, LOC_Os02g13380.1, LOC_Os10g25000, LOC_Os12g04020, LOC_Os04g55040.1, LOC_Os03g50280, LOC_Os02g02780, LOC_Os01g45274.2, LOC_Os02g10080, LOC_Os04g44600, LOC_Os09g10010, LOC_Os05g04380, LOC_Os02g57120, LOC_Os04g32170, LOC_Os04g54564, LOC_Os01g63854, LOC_Os03g06580, LOC_Os09g29970, LOC_Os01g20730, LOC_Os03g03550, LOC_Os10g26130, LOC_Os01g57030.2,
LOC_Os02g01500, LOC_Os04g53350, LOC_Os09g10760, LOC_Os05g02820, LOC_Os10g17660, LOC_Os07g40640, LOC_Os10g32980, LOC_Os04g52260, LOC_Os01g50010, LOC_Os03g53400, LOC_Os01g72290, LOC_Os07g31720, LOC_Os09g35880, LOC_Os09g30350, LOC_Os01g47780.1, LOC_Os03g05270, LOC_Os02g50860, LOC_Os06g44910.1, LOC_Os02g42700, LOC_Os10g31000, LOC_Os02g50270, LOC_Os01g43090, LOC_Os08g41480, LOC_Os03g62480, LOC_Os08g44840,
LOC_Os01g63830, LOC_Os09g12630, LOC_Os11g26910, LOC_Os01g15970, LOC_Os12g29400, LOC_Os11g34080, LOC_Os04g17660, LOC_Os05g42020, LOC_Os02g48730.1, LOC_Os04g04020, LOC_Os02g08180, LOC_Os11g41150, LOC_Os08g42570, LOC_Os01g56570, LOC_Os06g05930, LOC_Os10g41430, LOC_Os09g38920.1, LOC_Os07g42810, LOC_Os05g06360, LOC_Os01g07520, LOC_Os09g10820.1, LOC_Os12g05090, LOC_Os02g11720, LOC_Os02g07200, LOC_Os03g19690,
LOC_Os02g21430, LOC_Os03g49430, LOC_Os12g43560, LOC_Os07g46390, LOC_Os03g49464, LOC_Os06g40190, LOC_Os01g42880, LOC_Os09g18390.1, LOC_Os10g36760, LOC_Os06g41440, LOC_Os03g49990, LOC_Os02g38440, LOC_Os07g08760, LOC_Os03g52840, LOC_Os03g14510, LOC_Os04g44590, LOC_Os06g28550, LOC_Os05g40420.1, LOC_Os06g51060, LOC_Os04g44910, LOC_Os04g46880, LOC_Os11g19460, LOC_Os07g42940, LOC_Os04g51410, LOC_Os04g52870,
LOC_Os07g28610, LOC_Os02g37020, LOC_Os02g34540, LOC_Os09g32169, LOC_Os02g42690, LOC_Os11g11770, LOC_Os09g09690, LOC_Os09g32526.1, LOC_Os09g20930, LOC_Os01g58470, LOC_Os01g25610, LOC_Os02g08090, LOC_Os07g01420.1, LOC_Os01g71990, LOC_Os03g51930, LOC_Os01g54940, LOC_Os04g38910.1, LOC_Os01g01307, LOC_Os03g19700, LOC_Os03g11910, LOC_Os04g39240, LOC_Os08g35710, LOC_Os08g25720, LOC_Os06g04230, LOC_Os09g38740,
LOC_Os07g06820, LOC_Os07g31370, LOC_Os06g02240, LOC_Os01g60960, LOC_Os02g10470, LOC_Os04g57210, LOC_Os01g49670, LOC_Os05g11560, LOC_Os09g27960, LOC_Os07g44040, LOC_Os06g35970, LOC_Os06g23160, LOC_Os12g43310, LOC_Os02g34460, LOC_Os09g23350, LOC_Os04g53440, LOC_Os03g05290, LOC_Os03g57530, LOC_Os06g02510, LOC_Os02g10200, LOC_Os01g59970, LOC_Os01g24880, LOC_Os03g61960, LOC_Os04g48830, LOC_Os04g48750,
LOC_Os04g57010, LOC_Os02g46640, LOC_Os07g33350, LOC_Os02g12560, LOC_Os04g51370, LOC_Os08g40580, LOC_Os05g49170, LOC_Os09g23280, LOC_Os10g30080, LOC_Os04g54430, LOC_Os03g22510, LOC_Os04g50890, LOC_Os09g36190, LOC_Os05g03590, LOC_Os03g59390, LOC_Os10g42640, LOC_Os08g42110, LOC_Os10g33810, LOC_Os08g03350.2, LOC_Os03g32170, LOC_Os10g32770, LOC_Os08g27030, LOC_Os01g65830.1, LOC_Os10g16974, LOC_Os06g36560,
LOC_Os08g34550, LOC_Os03g23010, LOC_Os07g43060, LOC_Os02g51414, LOC_Os05g37390, LOC_Os09g31970, LOC_Os02g47940, LOC_Os02g02700.2, LOC_Os07g14580, LOC_Os05g19150, LOC_Os01g55590, LOC_Os02g56130, LOC_Os01g42470, LOC_Os12g07190, LOC_Os02g03100, LOC_Os01g57004, LOC_Os02g34570, LOC_Os01g59720, LOC_Os12g40840, LOC_Os04g50216, LOC_Os04g50864, LOC_Os06g13030, LOC_Os09g10940, LOC_Os03g58240, LOC_Os07g12830,
LOC_Os03g32499, LOC_Os09g09650, LOC_Os03g54760, LOC_Os05g10414, LOC_Os10g25420, LOC_Os01g67040, LOC_Os05g49020, LOC_Os09g26310.1, LOC_Os04g59560, LOC_Os01g56330.1, LOC_Os04g56730, LOC_Os11g07670.3, LOC_Os05g25400, LOC_Os12g33958, LOC_Os02g02840, LOC_Os03g16150.1, LOC_Os03g15910, LOC_Os06g07600, LOC_Os07g22680, LOC_Os05g42424, LOC_Os02g09480, LOC_Os01g47560, LOC_Os09g30486.2, LOC_Os04g33830, LOC_Os11g19810,
LOC_Os02g38840, LOC_Os08g44010, LOC_Os07g23970, LOC_Os07g30940, LOC_Os07g12170, LOC_Os01g40470, LOC_Os01g68060, LOC_Os11g20170, LOC_Os08g44460.2, LOC_Os08g29660, LOC_Os02g08120, LOC_Os01g48760, LOC_Os07g30790, LOC_Os07g02710, LOC_Os09g33950.1, LOC_Os07g38664, LOC_Os05g38630, LOC_Os01g05070, LOC_Os03g52720, LOC_Os01g17190.1, LOC_Os05g06430, LOC_Os05g06760, LOC_Os04g46130, LOC_Os01g66970, LOC_Os01g57030,
LOC_Os03g37864, LOC_Os08g09240, LOC_Os05g41210.2, LOC_Os04g55930, LOC_Os02g10720, LOC_Os05g39400, LOC_Os12g33020, LOC_Os05g45050, LOC_Os10g31780, LOC_Os08g35740, LOC_Os10g36170, LOC_Os03g16780, LOC_Os03g11960, LOC_Os03g25040, LOC_Os07g40710, LOC_Os10g40490, LOC_Os03g55130, LOC_Os03g11140, LOC_Os05g43490, LOC_Os05g02200, LOC_Os01g58390, LOC_Os01g43100, LOC_Os02g57700, LOC_Os06g09890, LOC_Os02g40514,
LOC_Os02g51590, LOC_Os04g16722, LOC_Os05g47490, LOC_Os10g21230, LOC_Os03g14250, LOC_Os06g11500, LOC_Os01g62880, LOC_Os08g36970, LOC_Os06g23290.1, LOC_Os05g01270, LOC_Os01g66610, LOC_Os07g07060, LOC_Os02g02840.1, LOC_Os07g39480, LOC_Os02g10390, LOC_Os11g35040, LOC_Os12g09540, LOC_Os09g39550, LOC_Os06g09820, LOC_Os01g03730, LOC_Os06g09910, LOC_Os11g41130, LOC_Os01g47780, LOC_Os09g19350.1, LOC_Os12g14220,
LOC_Os04g42420, LOC_Os08g03290, LOC_Os08g41440, LOC_Os01g66940, LOC_Os12g10560, LOC_Os12g09590, LOC_Os01g42860, LOC_Os06g34650, LOC_Os04g14150, LOC_Os09g36800, LOC_Os11g47520, LOC_Os01g69200, LOC_Os08g34290, LOC_Os04g57660, LOC_Os03g61330, LOC_Os06g12580, LOC_Os05g06770, LOC_Os11g47510, LOC_Os06g39912, LOC_Os09g20860, LOC_Os10g32400, LOC_Os03g28330, LOC_Os02g44500, LOC_Os11g10510, LOC_Os08g28970,
LOC_Os12g29760, LOC_Os01g55540.1, LOC_Os04g41900, LOC_Os11g47570, LOC_Os10g19910, LOC_Os06g35560, LOC_Os03g13740, LOC_Os03g52355.1, LOC_Os03g07530, LOC_Os06g08080, LOC_Os06g50650, LOC_Os09g06970, LOC_Os07g46710, LOC_Os02g45930.2, LOC_Os11g29870, LOC_Os01g62840, LOC_Os09g33450, LOC_Os12g32240.1, LOC_Os02g34630, LOC_Os03g63930, LOC_Os03g10340, LOC_Os02g10480, LOC_Os07g44410, LOC_Os01g55830, LOC_Os07g07270,
LOC_Os05g41060, LOC_Os10g41340, LOC_Os07g10770, LOC_Os03g54920, LOC_Os01g42380, LOC_Os03g07800, LOC_Os02g18510, LOC_Os10g30580.2, LOC_Os03g63090, LOC_Os01g40420, LOC_Os05g02410, LOC_Os05g28730, LOC_Os09g34850, LOC_Os07g34730, LOC_Os07g49030, LOC_Os12g37560, LOC_Os03g12590, LOC_Os02g07410, LOC_Os02g38300, LOC_Os12g01380, LOC_Os04g42100, LOC_Os09g36350, LOC_Os10g34520, LOC_Os08g27720.3, LOC_Os04g49370,
LOC_Os08g06010, LOC_Os06g46680, LOC_Os09g35670, LOC_Os04g52164, LOC_Os12g41810, LOC_Os10g25600, LOC_Os01g69910, LOC_Os06g46740, LOC_Os12g28015, LOC_Os02g49590, LOC_Os04g37880, LOC_Os10g02270, LOC_Os09g38110, LOC_Os10g26640, LOC_Os01g05060, LOC_Os05g11810, LOC_Os11g37740, LOC_Os10g31940, LOC_Os03g13810, LOC_Os05g09490.1, LOC_Os09g28470, LOC_Os02g04100.1, LOC_Os12g13390, LOC_Os03g01910, LOC_Os07g43740,
LOC_Os05g48060, LOC_Os10g28360, LOC_Os07g35370, LOC_Os08g25590, LOC_Os10g30860, LOC_Os11g38870, LOC_Os06g50040, LOC_Os08g27070, LOC_Os12g07940, LOC_Os01g71200, LOC_Os01g32350, LOC_Os07g47590, LOC_Os10g42090, LOC_Os04g16874, LOC_Os07g30774, LOC_Os07g09140, LOC_Os01g60790.1, LOC_Os01g07780, LOC_Os03g13140.2, LOC_Os04g52770, LOC_Os02g44320, LOC_Os01g49920, LOC_Os10g41260, LOC_Os04g58900, LOC_Os09g04730.1,
LOC_Os01g72080.1, LOC_Os12g02300, LOC_Os06g50350, LOC_Os06g29470.1, LOC_Os02g40690, LOC_Os12g21890, LOC_Os01g66130, LOC_Os11g40140.1, LOC_Os12g37510, LOC_Os02g56990.1, LOC_Os05g09550.1, LOC_Os05g38170, LOC_Os07g08890, LOC_Os12g36860, LOC_Os07g48710, LOC_Os05g48620, LOC_Os05g06310, LOC_Os12g34524, LOC_Os02g36974, LOC_Os04g53170, LOC_Os01g68810, LOC_Os11g01600, LOC_Os03g18400, LOC_Os07g07670, LOC_Os02g15280,
LOC_Os11g07280, LOC_Os04g43070.1, LOC_Os01g64960, LOC_Os04g55960, LOC_Os12g38850, LOC_Os11g02300, LOC_Os07g46370, LOC_Os08g44380, LOC_Os02g21970.1, LOC_Os02g45950, LOC_Os03g10640, LOC_Os02g07160, LOC_Os02g09510, LOC_Os03g08080, LOC_Os01g51700.1, LOC_Os05g41480.1, LOC_Os04g35130, LOC_Os05g09490, LOC_Os03g13950, LOC_Os02g55880.2, LOC_Os05g08610, LOC_Os07g41590, LOC_Os09g24580, LOC_Os09g33790.2, LOC_Os05g02750,
LOC_Os09g25900, LOC_Os02g40880, LOC_Os03g38520, LOC_Os01g64280, LOC_Os11g14950, LOC_Os02g50960, LOC_Os04g47410, LOC_Os02g33450, LOC_Os10g01290, LOC_Os04g40600, LOC_Os11g05290, LOC_Os04g53606, LOC_Os07g05880, LOC_Os03g60400, LOC_Os07g06590, LOC_Os03g58700, LOC_Os08g38270, LOC_Os03g46750, LOC_Os02g15120, LOC_Os06g30924.2, LOC_Os03g08250.1, LOC_Os02g15560, LOC_Os04g57800, LOC_Os05g33730, LOC_Os06g10020,
LOC_Os10g33170, LOC_Os11g09940, LOC_Os04g41850, LOC_Os03g20949, LOC_Os06g35830, LOC_Os06g06030, LOC_Os09g10201, LOC_Os06g32980, LOC_Os04g47120, LOC_Os04g51580, LOC_Os01g61814, LOC_Os10g37420, LOC_Os03g60250, LOC_Os03g42050, LOC_Os06g50100, LOC_Os09g39660, LOC_Os03g63430, LOC_Os04g01300, LOC_Os02g38029, LOC_Os01g70470, LOC_Os06g41590, LOC_Os03g61970, LOC_Os03g08999.1, LOC_Os05g41610, LOC_Os04g44920,
LOC_Os03g51160, LOC_Os01g10490, LOC_Os05g49684, LOC_Os05g31620, LOC_Os09g04110, LOC_Os05g33510, LOC_Os01g59600.1, LOC_Os06g10890.2, LOC_Os09g39540.1, LOC_Os08g03270, LOC_Os07g11060, LOC_Os08g14620, LOC_Os06g11990, LOC_Os01g42510, LOC_Os07g09670, LOC_Os11g29400.2, LOC_Os08g10010, LOC_Os03g62420.1, LOC_Os03g18150, LOC_Os06g11630, LOC_Os01g71070, LOC_Os07g08790, LOC_Os05g02790, LOC_Os05g49880, LOC_Os06g04800.1,
LOC_Os05g04530, LOC_Os01g43580, LOC_Os08g01090, LOC_Os03g11230, LOC_Os10g36660, LOC_Os05g11910, LOC_Os07g46340, LOC_Os01g54870, LOC_Os12g19470, LOC_Os10g28230, LOC_Os10g06000, LOC_Os09g29396.1, LOC_Os11g30430, LOC_Os11g03794, LOC_Os03g10370, LOC_Os09g07764, LOC_Os11g03380, LOC_Os02g13950, LOC_Os08g30770.2, LOC_Os04g46280, LOC_Os07g39070, LOC_Os03g56190

Cell type: root hair cell, root epidermis
Plant Ontology: PO:0000256
